DNA polymerase III complex
Pseudomonas aeruginosa PAO1, Gene Ontology annotations

The DNA polymerase III holoenzyme is a complex that contains 10 different types of subunits. These subunits are organized into 3 functionally essential sub-assemblies: the pol III core, the beta sliding clamp processivity factor and the clamp-loading complex. The pol III core carries out the polymerase and the 3'-5' exonuclease proofreading activities. The polymerase is tethered to the template via the sliding clamp processivity factor. The clamp-loading complex assembles the beta processivity factor onto the primer template and plays a central role in the organization and communication at the replication fork.

Identifier: GO:0009360
Synonyms: DNA polymerase III holoenzyme complex
Parent terms: is a DNA polymerase complex
Child terms with annotated genes: DNA polymerase III, clamp loader complex (1)
Aspect: cellular component
Evidence codes: IBA biological aspect of ancestor; IEA electronic annotation

Genes annotated directly (4):
- dnaN (DNA polymerase III subunit beta): part of, IEA
- dnaX (DNA polymerase III subunits gamma/tau): part of, IEA
- holA (DNA polymerase III subunit delta): part of, IEA; IBA
- holB (DNA polymerase III subunit delta'): part of, IEA; IBA
